Organism: Rattus norvegicus
Source: Rat Genome Database disease ontology annotations
Evidence codes: ISO sequence orthology

Genes annotated directly (1):
- Igbp1 (immunoglobulin binding protein 1): ISO from CTD; ISO from OMIM; ISO from ClinVar PMID:25741868

Disease: corpus callosum agenesis-intellectual disability-coloboma-micrognathia syndrome
A syndromic X-linked intellectual disability characterized by agenesis of the corpus callosum, intellectual disability, ocular coloboma, micrognathia, sensorineural hearing loss, skeletal anomalies, and short stature that has material basis in mutation in the IGBP1 gene on chromosome Xq13.1.
Identifier: DOID:0060816
Synonyms: agenesis of corpus callosum with impaired intellectual development, ocular coloboma, and micrognathia; agenesis of corpus callosum with mental retardation, ocular coloboma and micrognathia; Graham-Cox syndrome; IGBP1-related condition; MENTAL RETARDATION, X-LINKED, SYNDROMIC 28; MRXS28
Parent terms: is a syndromic X-linked intellectual disability; is a coloboma; is a Agenesis of Corpus Callosum; is a Micrognathism
